Organism: Homo sapiens
Source: miEAA, miRWalk Diseases mature

microRNAs (10):
hsa-miR-106b-5p hsa-miR-181a-5p hsa-miR-181b-5p hsa-miR-19a-3p hsa-miR-19b-3p hsa-miR-203a-3p hsa-miR-25-3p hsa-miR-32-5p hsa-miR-92a-3p hsa-miR-93-5p

microRNA set: Paraproteinemias
